GOCC_RNA_N6_METHYLADENOSINE_METHYLTRANSFERASE_COMPLEX
Homo sapiens, MSigDB 2026.2.Hs, GO cellular component

RNA N6-methyladenosine methyltransferase complex

Exact source: GO:0036396

Members (11):
- CBLL1 (Cbl proto-oncogene like 1)
- METTL14 (methyltransferase 14, N6-adenosine-methyltransferase non-catalytic subunit)
- METTL3 (methyltransferase 3, N6-adenosine-methyltransferase complex catalytic subunit)
- METTL4 (methyltransferase 4, N6-adenosine)
- METTL5 (methyltransferase 5, N6-adenosine)
- RBM15 (RNA binding motif protein 15)
- RBM15B (RNA binding motif protein 15B)
- TRMT112 (tRNA methyltransferase activator subunit 11-2)
- VIRMA (vir like m6A methyltransferase associated)
- WTAP (WT1 associated protein)
- ZC3H13 (zinc finger CCCH-type containing 13)
